Organism: Homo sapiens
Source: ChEA3 tissue library, breast
Content: genes co-expressed with the factor in samples of this tissue

Co-expressed genes (300):
RPL23P10, GOLGA5P1, RP11-341D18.6, GPR155, TAS2R40, NDUFA5P7, ZNF736P1Y, OR5D2P, RP11-484D4.3, XXBAC-BPG181M17.5, AC020550.7, IGLVV-58, RPS12P28, LYPLA1P3, NPM1P18, PRDX2P4, CEP57L1P1, NIFKP6, RPS15AP18, AC002486.2, RP11-326C3.4, OR10Z1, OR10V3P, MTCO1P30, RP11-325E14.2,
RPL21P123, AC000077.2, SEMG2, TXK, GPR150, RPL23AP15, RP11-157K17.5, BIRC8, IRF4, RPS16P8, AC027612.3, RP11-259F16.3, TAPBPL, GUSBP2, RP11-405A12.1, AC068522.4, FCRL6, NPM1P33, NPM1P45, RPS26P13, STXBP2, RPL5P22, SCHIP1, AC002543.2, TRAV36DV7,
HSPA13, MTCO3P1, PIGUP1, SEPTIN12, WI2-89927D4.1, CAPN7, GRIK5, AC141586.5, UBA52P6, RPL23AP61, VPS54, NPM1P31, CCDC141, OR5BN2P, ASB4, LCK, ENTPD1, RP3-347M6.2, RBBP6, RPS14P8, NPM1P48, IGHVII-44-3, RP11-428G5.7, RP11-779O18.2, BORCS6,
RPS26P8, RP11-286H14.4, RP1-199J3.5, RPL3L, RP11-696N14.3, RP11-462D18.2, SLC35D2, RP11-65J3.6, RP11-232L2.1, NPM1P12, VAMP1, NPM1P34, RP11-106D4.3, XPO6, IQCB2P, HNRNPA1P3, RBBP5, ZNF224, CTD-2122P11.1, NPM1P46, RPL18AP15, MDGA2, OR10AE1P, SUCLG2P4, RP3-405J10.5,
RP4-614C10.3, MTCO1P48, DNAJC28, SMIM35, AC005251.3, TRUB2, AC004692.5, VN2R3P, NPM1P35, NPM1P52, RP13-16H11.9, RLIMP1, RP1-303A1.1, NPM1P11, NPM1P6, RNF103, ATP6V0E1P1, KBTBD8, RPS4XP20, PDILT, RP11-81M19.1, TRBV14, PLPP6, ANKRD34A, RP11-321E2.7,
SDHAF4, RP11-85G20.1, NOP56P3, RGN, SARAF, RP11-574K11.31, GLIPR1L1, PCDHB11, STPG2, IL4I1, RPL18AP14, HSPH1, AC009963.6, ING5, RP11-624J6.2, RP11-778D9.4, RP11-321E2.9, TRGV10, ANKRD53, NPM1P9, LRRC43, ZNF530, MTND5P14, ACTRT3, RP11-9J18.1,
NPM1P24, GMFG, SLAIN2, RP11-104C4.6, SERPINB10, ZNF101P2, CYP2F2P, ZNF602P, GCNA, PLA1A, TRBV18, IGHV3OR16-9, ELOBP2, CTD-2285G11.1, TSPY5P, CH17-13I23.1, VN2R19P, RP11-244H3.4, NPM1P49, POLRMTP1, RPL21P71, NPM1P22, RP11-321E2.8, FITM1, RP11-313M3.1,
RP11-382N13.3, IGLV1-36, ZNF208, TCP1P1, YWHAZP4, RPL23P2, ZNF211, CTD-2184D3.1, LCN10, ARSF, RP11-262D11.2, TWF1P1, CTSLP2, TRAV6, NPM1P19, DPP10, RP11-193H5.8, NPM1P21, CTD-2161E19.1, RPL5P1, VAMP4, NPM1P25, XPO6P1, CEP76, ANKRD16,
AC006386.1, AC012005.1, ANKRD42, TERF2, PABPC1P6, CALM1P2, TPM3P8, INPP5B, ATP6V0B, PTGR2, RPS15AP11, MKRN9P, CEP85L, RP11-119F7.3, RPS3P6, RNF214, CDKN2AIP, KLF4P1, MUCL3, RP1-232L24.4, SLC25A5P2, RP11-188I24.1, AOC2, HSPD1P6, MTCO1P1,
YTHDF2P1, RP11-259P15.3, GRM7, NPM1P42, BBS12, PRR19, MYO18A, CXCR2, LA16C-306E5.1, AC025750.5, RP3-476K8.4, CNTNAP5, RP11-204C16.4, SERF1A, JMJD6, OR2L2, RP11-75L1.2, RPL23AP70, CCDC24, CTH, CCDC146, CALM1P1, FAR2P1, PCDH15, CFAP184,
DEF6, SLC37A3, AC007347.1, PLRG1, CD28, SPATA6L, RP11-23J18.1, PRDM14, DUXAP7, DSCR4, RP11-621K7.1, NPM1P23, RP11-115L11.1, SLC12A1, MARK2P8, MISFA, RPL31P49, ACTG1P17, RP11-358L22.2, MAEL, USP9YP21, PTP4A2P1, PACRG, NPM1P29, RP11-849F2.10,
RP11-267J23.4, RP11-490K7.4, RP11-353H3.1, RP4-675G8.3, TULP2, YWHAZP2, RP11-686D22.3, HLA-DMB, NEUROD6, BAG3, HLA-DPA2, NAP1L3, RP11-330L19.1, MDS2, PCDHB19P, ZNF876P, NPM1P51, ASZ1, NUDT9, NPM1P5, GBA3, VENTXP4, TCF24, ARGFXP2, FBXO16

Transcription factor: HSFY2 (heat shock transcription factor Y-linked 2)
